Aortic supravalvular stenosis
Homo sapiens, Enrichr library Rare Diseases AutoRIF ARCHS4 Predictions

Set type: genes associated with a disease
Resource: https://amp.pharm.mssm.edu/geneshot/

Genes (200):
AKT1, BCAR1, ARF3, LSM14B, CLUH, REXO1, UBA1, AP3D1, ZC3H7B, NELFB, FUBP3, MCM3AP, LLGL1, PKD1, TRIM28, KLC2, PRPF19, ABL1, ILF3, NFE2L1, HUWE1, PPP3R1, TBC1D9B, YWHAG, GNB1,
HNRNPL, PSMD3, PIP5K1C, NUMA1, CENPB, PRRC2B, EEF2, UBTF, ATXN7L3, GANAB, RANGAP1, NACC2, SIN3B, PLXNA1, KHSRP, TMEM63B, RNF40, SEC61A1, HCFC1, STRN4, SREBF2, INCENP, B4GALT2, ARHGEF17, TRIO,
NACC1, TAOK2, SRCAP, GBF1, GPC1, UPF1, MPRIP, PRKCSH, SMARCD1, NDST1, SBF1, NEURL4, UBFD1, SLC12A4, DAB2IP, MOGS, ATXN2L, DAG1, FBXL19, SELENON, ACIN1, CTB-50L17.10, LONP1, CARM1, RP11-958N24.1,
MINK1, RAD23B, HDGF, FAM168A, MTA1, FUS, GCN1, DYNC1H1, SCAF1, PTMS, HNRNPUL1, NLGN2, HNRNPUL2, PTPRS, PTPN23, SEPTIN9, ATRN, ARHGEF11, PTPN11, LMNB1, SYNGAP1, TRRAP, MEGF8, SLC25A23, PRR12,
MTCL2, CLIP2, MAP4, SUPT6H, EIF4G1, LSS, NOP9, ADD1, AP2B1, CDK16, PTBP1, UBR4, CDC42BPB, SPTAN1, ATP2A2, SMG5, INTS1, GTF3C1, DYNLL2, LRP1, CALM3, FAM168B, CHD4, MTSS2, PRRC2A,
POM121, PRPF8, AGAP3, BTBD2, USP5, SLC4A2, SPTBN1, PLCG1, HTT, ANKRD52, ACAP3, PHRF1, SRRM2, FKBP10, TRAF7, SCRIB, GIT1, SENP3, DVL3, EP400, MAZ, EIF3B, CLPTM1, ARHGAP35, U2AF2,
ARHGEF25, GPR107, SYMPK, LARP1, ERF, POLR2A, CTIF, GTF2I, FSCN1, KDM5C, TTYH3, TAF15, BAG6, NSD2, LZTS2, NOMO1, HDLBP, MLEC, ATN1, BLTP2, APP, TNPO2, VAV2, ZBTB12, KIF1C,
PTPA, INPPL1, PLEKHM2, DDB1, CEP170B, NCOR2, CIC, MLLT1, PIK3R2, LMNB2, EPB41L2, HIRA, GLUD1, GNL1, RRBP1, HS6ST1, CHERP, SKI, PI4KA, CNOT12, CCAR2, SLC39A7, DCTN1, RPTOR, GATAD2A
